Organism: Danio rerio
Source: Gene Ontology annotations
Aspect: cellular component
Evidence codes: IBA biological aspect of ancestor; IEA electronic annotation; ISS sequence or structural similarity

Genes annotated directly (2):
- skic3 (SKI3 subunit of superkiller complex): part of, IEA; IBA
- skic8 (SKI8 subunit of superkiller complex): part of, ISS

GO term: Ski complex
A protein complex that regulates RNA degradation by the exosome complex. In Saccharomyces the complex has a heterotetrameric stoichiometry consisting of one copy each of Ski2p and Ski3 and two copies of Ski8p.
Identifier: GO:0055087
Parent terms: is a protein-containing complex; part of cytoplasm
